# larval abdominal dorsal trichome

Organism: Drosophila melanogaster
Source: Alliance of Genome Resources curated wild-type expression

Dorsal hair (trichome) of a larval abdominal segment.

Genes expressed here (1):
- dyl (dusky-like): (embryonic stage 17, in situ reporter) PMID:20512118; (embryonic stage 14, in situ reporter) PMID:20512118; 2 more

Identifier: FBbt:00002912
Synonyms: larval abdominal dorsal hair
Parent terms: is a larval dorsal hair; part of larval abdominal segment
